# DNA-binding transcription factor binding (GO:0140297)

Organism: Rattus norvegicus
Source: miEAA, GO Annotations indirect mature

microRNAs (32):
- rno-let-7a-5p
- rno-miR-1-3p
- rno-miR-106b-5p
- rno-miR-124-3p
- rno-miR-127-3p
- rno-miR-133a-5p
- rno-miR-138-5p
- rno-miR-140-5p
- rno-miR-141-3p
- rno-miR-145-5p
- rno-miR-15b-5p
- rno-miR-16-5p
- rno-miR-17-5p
- rno-miR-182
- rno-miR-18a-5p
- rno-miR-19b-3p
- rno-miR-200a-3p
- rno-miR-203a-3p
- rno-miR-208b-3p
- rno-miR-21-5p
- rno-miR-23b-5p
- rno-miR-25-3p
- rno-miR-27a-3p
- rno-miR-27a-5p
- rno-miR-29a-3p
- rno-miR-34a-5p
- rno-miR-503-5p
- rno-miR-7a-5p
- rno-miR-7b
- rno-miR-93-5p
- rno-miR-98-5p
- rno-miR-9a-5p
